Organism: Drosophila melanogaster
Source: Gene Ontology annotations
Aspect: biological process
Evidence codes: IMP mutant phenotype

Genes annotated directly (3):
- car (carnation): involved in, IMP PMID:29066608
- Vps16A (Vacuolar protein sorting 16A): involved in, IMP PMID:29066608
- lt (light): involved in, IMP PMID:29066608

Further genes annotated to more specific terms (8):
dor, Plekhm1, Rab2, Rab7, Snap29, Syx13, Vamp7, Vps39

GO term: crinophagy
The autophagic process which involves the direct fusion of abnormal, excess or obsolete secretory granules with lysosomes. This pathway is often associated with maintaining homeostasis in endocrine and exocrine cells.
Identifier: GO:0160155
Parent terms: is a autophagy
Child terms with annotated genes: secretory granule-lysosome fusion (8)
